PMC11063913__F5
Homo sapiens, Harmonizome dataset PFOCR Pathway Figure Associations 2024

Graphical summary During sex determination in the male embryo, the expression of numerous cytokines at specific times and spaces act together to regulate the lineage differentiation of Sertoli cells (Pathway Figure Optical Character Recognition, )

Study: PMC11063913
Link: https://pfocr.wikipathways.org/figures/PMC11063913__F5.html
Set type: pathway
Association: protein-pathway associations extracted from figures in published literature
Measurement: association by literature curation

Genes (9):
AMH DMRT1 FGF9 GATA4 PGC SF1 SOX9 SRY WT1
